# folic acid-containing compound metabolic process

Organism: Rattus norvegicus
Source: Gene Ontology annotations
Aspect: biological process
Evidence codes: ISO sequence orthology

The chemical reactions and pathways involving a folic acid-containing compound, i.e. any of a group of heterocyclic compounds based on the pteroic acid skeleton conjugated with one or more L-glutamic acid or L-glutamate units.

Genes annotated directly (2):
- Folh1 (folate hydrolase 1): acts upstream of or within, ISO
- Mthfd1l (methylenetetrahydrofolate dehydrogenase (NADP+ dependent) 1-like): involved in, ISO

Further genes annotated to more specific terms (23):
Mthfd2l, Aldh1l2, Atic, Mthfd1-ps1, Aasdhppt, Mthfr, Gch1, Mtr, Mthfd2, Folr1, Fpgs, Aldh1l1, Dhfr, Dmgdh, Ggh, Mthfd1, Tyms, Shmt2, Shmt1, Mthfs, Mtrr, Slc46a1, Sardh

Identifier: GO:0006760
Synonyms: folate and derivative metabolic process; folate and derivative metabolism; folate-containing compound metabolic process; folate-containing compound metabolism; folic acid and derivative metabolic process; folic acid and derivative metabolism
Parent terms: is a modified amino acid metabolic process; is a pteridine-containing compound metabolic process
Child terms with annotated genes: folic acid-containing compound biosynthetic process (19); folic acid-containing compound catabolic process (4); dihydrofolate metabolic process (2); tetrahydrofolate metabolic process (21); folic acid metabolic process (9); tetrahydrofolylpolyglutamate metabolic process (2)
